Organism: Homo sapiens
Source: Rat Genome Database disease ontology annotations
Evidence codes: IAGP association of genotype and phenotype

Genes annotated directly (1):
- TTR (transthyretin): IAGP from OMIM; IAGP from ClinVar PMID:10211412; IAGP from ClinVar PMID:1335038; 3 more

Disease: carpal tunnel syndrome 1
A carpal tunnel syndrome that has material basis in heterozygous mutation in the TTR gene on chromosome 18q12.1.
Identifier: DOID:0070466
Synonyms: CTS1
Parent terms: is a autosomal dominant disease; is a carpal tunnel syndrome
